Organism: Gallus gallus
Source: Gene Ontology annotations
Aspect: biological process
Evidence codes: IEA electronic annotation

Genes annotated directly (1):
- DMTN (dematin actin binding protein): involved in, IEA

GO term: smooth endoplasmic reticulum calcium ion homeostasis
Any process involved in the maintenance of an internal steady state of calcium ions within the smooth endoplasmic reticulum of a cell or between the smooth endoplasmic reticulum and its surroundings.
Identifier: GO:0051563
Synonyms: calcium ion homeostasis in smooth endoplasmic reticulum; calcium ion homeostasis in smooth ER; regulation of calcium ion concentration in smooth endoplasmic reticulum; regulation of calcium ion concentration in smooth ER; regulation of smooth endoplasmic reticulum calcium ion concentration; regulation of smooth ER calcium ion concentration
Parent terms: is a endoplasmic reticulum calcium ion homeostasis
